Organism: Rattus norvegicus
Source: Rat Genome Database Pathway Ontology annotations
Evidence codes: IEA electronic annotation

Genes annotated directly: IEA from KEGG (15):
- B3gnt2 (UDP-GlcNAc:betaGal beta-1,3-N-acetylglucosaminyltransferase 2)
- B3gnt7 (UDP-GlcNAc:betaGal beta-1,3-N-acetylglucosaminyltransferase 7)
- B4galt1 (beta-1,4-galactosyltransferase 1)
- B4galt2 (beta-1,4-galactosyltransferase 2)
- B4galt3 (beta-1,4-galactosyltransferase 3)
- B4galt4 (beta-1,4-galactosyltransferase 4)
- B4gat1 (beta-1,4-glucuronyltransferase 1)
- Chst1 (carbohydrate sulfotransferase 1)
- Chst2 (carbohydrate sulfotransferase 2)
- Chst4 (carbohydrate sulfotransferase 4)
- Chst6 (carbohydrate sulfotransferase 6)
- Fut8 (fucosyltransferase 8)
- St3gal1 (ST3 beta-galactoside alpha-2,3-sialyltransferase 1)
- St3gal2 (ST3 beta-galactoside alpha-2,3-sialyltransferase 2)
- St3gal3 (ST3 beta-galactoside alpha-2,3-sialyltransferase 3)

Pathway: keratan sulfate biosynthetic pathway
Those metabolic reactions involved in the biosynthesis of keratan sulfate - a glycosaminoglycan found in the cornea, in cartilage, and in the nucleus pulposus and also as the accumulation product in Morquio's syndrome. It consists of repeating disaccharide units in specific linkage, each composed of a sulfated N-acetylglucosamine residue linked to one of galactose, which is usually sulfated. There are two forms, keratan sulfate I and keratan sulfate II, which differ in carbohydrate content and localization; the former occurs in the cornea and the latter in skeletal tissues.
Identifier: PW:0000191
Parent terms: is a glycosaminoglycan biosynthetic pathway; is a keratan sulfate metabolic pathway
